Organism: Caenorhabditis elegans
Source: WormEnrichr library Coexpression Predicted GO Biological Process 2018
Set type: genes predicted for the term from their co-expression with genes already linked to it

Genes (200):
cogc-3, cyp-31A2, sel-5, M04F3.5, ppk-3, Y54E2A.4, hipr-1, gfat-2, ttc-7, cept-2, cdc-48.2, ran-5, tsn-1, lem-2, sinh-1, nmy-2, msh-6, copb-2, rme-1, cyld-1, ddl-2, zwl-1, haf-2, wve-1, cpg-2,
ced-3, sel-8, daf-2, ptr-2, hsp-6, ced-5, nos-1, rpn-1, erfa-3, ego-2, pygl-1, wrn-1, pifk-1A, mex-5, snf-6, acly-1, tdc-1, par-4, C01F1.6, xpc-1, kin-4, dhhc-8, lip-1, farl-11, ima-2,
gfat-1, cdc-48.1, T05H10.1, tbc-9, rde-12, chc-1, rsks-1, pitr-1, ints-1, max-2, apc-17, rabx-5, F26F2.7, vps-35, mrp-4, sqv-1, inpp-5K, elli-1, spe-39, letm-1, cgh-1, vps-16, pup-2, eel-1, mrp-7,
cogc-1, Y57A10A.31, aka-1, sart-3, gpa-16, F22G12.4, sqv-5, pad-1, vha-7, npp-9, tsg-101, oma-2, taf-6.2, rnp-8, puf-5, smg-2, T04A8.7, daz-1, T09F3.2, ippk-1, tars-1, egg-4, sel-11, luc-7L3, acly-2,
rab-5, puf-3, ikke-1, K12D12.5, wdr-20, clh-5, vps-54, ipla-1, ran-3, cdk-12, lin-23, vps-15, xpd-1, uba-2, chl-1, cand-1, rict-1, tat-1, dab-1, ced-1, abi-1, par-3, dhhc-7, zyg-9, npp-7,
mars-1, rin-1, met-2, npp-14, lat-1, syx-18, psme-4, apx-1, lin-41, tbc-20, cars-1, clk-2, wee-1.3, nfx-1, hrde-1, itsn-1, gsy-1, him-6, lin-36, tbc-2, gld-4, mex-1, vacl-14, disl-2, ehs-1,
hxk-1, rml-1, cyh-1, wago-4, mre-11, gla-3, rec-8, slfl-5, ppfr-4, dagl-2, gex-3, rle-1, phka-1, dna-2, kca-1, zipt-7.1, rme-8, F44E7.4, uba-1, nhl-2, lin-45, hsp-1, spl-3, rme-2, fcho-1,
rtel-1, cul-3, gld-1, tbc-14, ZK973.1, cpar-1, glp-1, xrn-1, chin-1, wip-1, vps-11, ctns-1, cec-10, puf-8, cpg-1, cye-1, zyg-8, sec-16A.1, cmtr-1, sqv-6, arl-8, zyg-11, xpf-1, acl-8, nprt-1

Set: phagosome-lysosome fusion (GO:0090385)
